histone H3K27me3 reader activity
Xenopus tropicalis, Gene Ontology annotations

A histone reader that recognizes a histone H3 trimethylated at lysine 27.

Identifier: GO:0061628
Parent terms: is a histone H3 reader activity
Aspect: molecular function
Evidence codes: IBA biological aspect of ancestor; ISS sequence or structural similarity

Genes annotated directly (2):
- cdyl (chromodomain Y like): enables, IBA
- lrwd1 (leucine-rich repeats and WD repeat domain containing 1): enables, ISS
